hsa-miR-423-5p
Homo sapiens, Harmonizome dataset TargetScan Predicted Conserved microRNA Targets

Link: http://www.targetscan.org/cgi-bin/targetscan/vert_70/targetscan.cgi?mirg=hsa-miR-423-5p
Set type: microRNA
Association: target gene-microRNA associations predicted using conserved miRNA seed sequences
Measurement: association by computational motif search

Genes (178):
ARB2A SRM SYCN PDZK1IP1 THBS3 H3C11 ENC1 GLP1R CCL22 TMEM41A SLC20A2 SUFU PDAP1 NNAT NRSN2 DOLPP1 HDDC3 RNF43 RNPEPL1 GRIK3 UBE2R2 ARHGEF39 PER1 TSPAN3 PKIA
GRHL2 ST6GALNAC6 MAP1LC3A CLTB WWC1 MRAS AP2M1 KLHL3 OSBP2 BAP1 CACNA2D2 SMIM3 HNRNPUL1 CYP4F22 AK1 MYRF ARK2C AMBRA1 GNAI2 TRPM2 CADM3 CELSR2 ADISSP SRF PA2G4
SLCO2A1 ATP8B2 FOXP4 GLIPR2 SNED1 NACC1 CNBP SELENON ATXN7L3 PRR14L MYO1D SHANK3 RASAL2 RASL10B FAM222B ENGASE GDF11 AP2A1 PEX16 STK24 STK32B GORASP1 DVL3 SMARCC2 CNTN2
CDC42SE1 STIMATE SYP NFATC4 DLGAP4 BACH2 USF2 NTN1 CRTC2 TMEM120B SMG6 ZNF580 HOXC10 CTSA G3BP2 APOOL VGF EFNA3 ACHE CAMTA2 ELFN2 TRIM41 MYBL2 SYVN1 CYTH2
CSF1 CORO2B TRIQK AGAP2 TEF SSC4D RAD23A SOX12 PBX2 ZBTB7B URM1 COXFA4L2 KDM6B RAB5B SLC2A4 DYRK1B RIMS4 CLEC2L GK5 CASP2 FBRS KAT7 JPH2 ZNRF1 ZNF385A
CTSF CPLX2 RGS14 TRIOBP PITPNM2 PDE1B MARK2 CARM1 ERF SCRT1 SLC24A4 SLC35E2A BICDL1 THTPA KLK9 NFAM1 TNRC6B CREBZF RGMA CALM1 MPRIP ATG13 ZMAT3 ADAMTS4 ZNF787
HIF3A FMNL3 VPS37D LIMD2 SMARCD1 CYB5R5 UTP25 DAGLA NBEAL2 IER5L MARK4 ELK1 DDX6 SNPH HIC2 NAV1 SLC12A4 BAZ2A LBH FOSL2 CENPO CUX1 ZNF609 MGAT3 TSHZ2
CBX5 ANKRD52 BMF
